Disease: Diabetic foot ulcer
Species: Homo sapiens
Database: DisGeNET, all sources
UMLS: C1456868
Class: Disease or Syndrome

Score 0.1 to 0.3 (1):
VEGFA

Score below 0.1, mostly text-mined (106):
- CRP (C-reactive protein)
- EGF (epidermal growth factor)
- MMP9 (matrix metallopeptidase 9)
- HIF1A (hypoxia inducible factor 1 subunit alpha)
- CXCL8 (C-X-C motif chemokine ligand 8)
- CXCL12 (C-X-C motif chemokine ligand 12)
- TGFB1 (transforming growth factor beta 1)
- TNF (tumor necrosis factor)
- ELN (elastin)
- GABPA (GA binding protein transcription factor subunit alpha)
- IL6 (interleukin 6)
- LEP (leptin)
- NFE2L2 (NFE2 like bZIP transcription factor 2)
- NTS (neurotensin)
- CCL2 (C-C motif chemokine ligand 2)
- TIMP1 (TIMP metallopeptidase inhibitor 1)
- TLR4 (toll like receptor 4)
- MIR155 (microRNA 155)
- MIR203A (microRNA 203a)
- AGER (advanced glycosylation end-product specific receptor)
- AGT (angiotensinogen)
- ANG (angiogenin)
- ANGPT2 (angiopoietin 2)
- BTK (Bruton tyrosine kinase)
- C4BPA (complement component 4 binding protein alpha)
- CAMP (cathelicidin antimicrobial peptide)
- SERPINH1 (serpin family H member 1)
- CD33 (CD33 molecule)
- MAPK14 (mitogen-activated protein kinase 14)
- CCN2 (cellular communication network factor 2)
- GADD45A (growth arrest and DNA damage inducible alpha)
- DEFA3 (defensin alpha 3)
- DEFB4A (defensin beta 4A)
- DIH1 (diaphragmatic hernia 1)
- GJA1 (gap junction protein alpha 1)
- HDAC2 (histone deacetylase 2)
- HSPA4 (heat shock protein family A (Hsp70) member 4)
- HSPB1 (heat shock protein family B (small) member 1)
- HSPB2 (heat shock protein family B (small) member 2)
- ITGAM (integrin subunit alpha M)
- LOX (lysyl oxidase)
- MMP1 (matrix metallopeptidase 1)
- MMP10 (matrix metallopeptidase 10)
- NEUROD1 (neuronal differentiation 1)
- CCN3 (cellular communication network factor 3)
- OPRM1 (opioid receptor mu 1)
- OXA1L (OXA1L mitochondrial inner membrane insertase)
- PDGFB (platelet derived growth factor subunit B)
- PGF (placental growth factor)
- POU5F1 (POU class 5 homeobox 1)
- PRKCA (protein kinase C alpha)
- PRKCB (protein kinase C beta)
- MAPK1 (mitogen-activated protein kinase 1)
- MAP2K7 (mitogen-activated protein kinase kinase 7)
- PRNP (prion protein (Kanno blood group))
- PTH (parathyroid hormone)
- PTPN1 (protein tyrosine phosphatase non-receptor type 1)
- RPS20 (ribosomal protein S20)
- S100A8 (S100 calcium binding protein A8)
- SAG (S-antigen visual arrestin)
- CXCL6 (C-X-C motif chemokine ligand 6)
- CXCL5 (C-X-C motif chemokine ligand 5)
- SPP1 (secreted phosphoprotein 1)
- ADAM17 (ADAM metallopeptidase domain 17)
- TCF7L2 (transcription factor 7 like 2)
- PRDX2 (peroxiredoxin 2)
- TEK (TEK receptor tyrosine kinase)
- TIMP2 (TIMP metallopeptidase inhibitor 2)
- TIMP3 (TIMP metallopeptidase inhibitor 3)
- VDR (vitamin D receptor)
- VIP (vasoactive intestinal peptide)
- HSPB3 (heat shock protein family B (small) member 3)
- NOS1AP (nitric oxide synthase 1 adaptor protein)
- ABCB6 (ATP binding cassette subfamily B member 6 (LAN blood group))
- TUBB4B (tubulin beta 4B class IVb)
- SLC9A6 (solute carrier family 9 member A6)
- TNFSF13B (TNF superfamily member 13b)
- IL24 (interleukin 24)
- IL17B (interleukin 17B)
- PDCD4 (programmed cell death 4)
- IL20 (interleukin 20)
- ASAH2 (N-acylsphingosine amidohydrolase 2)
- CD248 (CD248 molecule)
- CARD14 (caspase recruitment domain family member 14)
- NANOG (Nanog homeobox)
- EOLA1 (endothelium and lymphocyte associated ASCH domain 1)
- PRRT2 (proline rich transmembrane protein 2)
- DEFB104A (defensin beta 104A)
- LINC00641 (long independently transcribed non-coding RNA 641)
- LINC00692 (long independently transcribed non-coding RNA 692)
- SMIM10L2A (small integral membrane protein 10 like 2A)
- MIR126 (microRNA 126)
- MIR145 (microRNA 145)
- MIR15B (microRNA 15b)
- MIR21 (microRNA 21)
- MIR217 (microRNA 217)
- MIR23A (microRNA 23a)
- MIR23B (microRNA 23b)
- MIR34A (microRNA 34a)
- DEFB104B (defensin beta 104B)
- HNP1 (Hypertensive nephropathy)
- POU5F1P3 (POU class 5 homeobox 1 pseudogene 3)
- SMIM10L2B (small integral membrane protein 10 like 2B)
- POU5F1P4 (POU class 5 homeobox 1 pseudogene 4)
- DEFB4B (defensin beta 4B)
- MIR23C (microRNA 23c)
